# retinoic acid 4-hydroxylase activity (GO:0008401)

Organism: Homo sapiens
Source: miEAA, GO Annotations indirect mature

microRNAs (99):
- hsa-miR-342-5p
- hsa-miR-3912-5p
- hsa-miR-516b-3p
- hsa-miR-4644
- hsa-miR-3671
- hsa-miR-6823-5p
- hsa-miR-608
- hsa-miR-6742-5p
- hsa-miR-27b-3p
- hsa-miR-6826-5p
- hsa-miR-516a-3p
- hsa-miR-4768-5p
- hsa-miR-4472
- hsa-miR-5697
- hsa-miR-6749-5p
- hsa-miR-2115-5p
- hsa-miR-6747-5p
- hsa-miR-3689c
- hsa-miR-6819-5p
- hsa-miR-6804-5p
- hsa-miR-646
- hsa-miR-4651
- hsa-miR-6796-5p
- hsa-miR-7154-3p
- hsa-miR-132-3p
- hsa-miR-6856-5p
- hsa-miR-1178-3p
- hsa-miR-6799-5p
- hsa-miR-6838-5p
- hsa-miR-6833-3p
- hsa-miR-411-5p
- hsa-miR-6758-5p
- hsa-miR-3150b-3p
- hsa-miR-589-3p
- hsa-miR-3942-5p
- hsa-miR-1233-5p
- hsa-miR-6756-5p
- hsa-miR-6780a-5p
- hsa-miR-335-5p
- hsa-miR-497-5p
- hsa-miR-4438
- hsa-miR-4524a-3p
- hsa-miR-3161
- hsa-miR-491-5p
- hsa-miR-6785-5p
- hsa-miR-15b-5p
- hsa-miR-4664-5p
- hsa-miR-3689b-3p
- hsa-miR-195-5p
- hsa-miR-4728-5p
- hsa-miR-3151-5p
- hsa-miR-4447
- hsa-miR-4524a-5p
- hsa-miR-6812-5p
- hsa-miR-103a-3p
- hsa-miR-6721-5p
- hsa-miR-599
- hsa-miR-3191-5p
- hsa-miR-4716-5p
- hsa-miR-134-3p
- hsa-miR-6883-5p
- hsa-miR-4703-5p
- hsa-miR-107
- hsa-miR-4781-3p
- hsa-miR-424-5p
- hsa-miR-4784
- hsa-miR-197-3p
- hsa-miR-6737-5p
- hsa-miR-3147
- hsa-miR-122-5p
- hsa-miR-6778-5p
- hsa-miR-4524b-5p
- hsa-miR-16-5p
- hsa-miR-504-3p
- hsa-miR-562
- hsa-miR-6779-5p
- hsa-miR-30b-3p
- hsa-miR-149-3p
- hsa-miR-1273h-5p
- hsa-miR-607
- hsa-miR-4751
- hsa-miR-503-5p
- hsa-miR-7106-5p
- hsa-miR-4524b-3p
- hsa-miR-4306
- hsa-miR-711
- hsa-miR-4425
- hsa-miR-7162-5p
- hsa-miR-765
- hsa-miR-6832-5p
- hsa-miR-3690
- hsa-miR-147a
- hsa-miR-3689a-3p
- hsa-miR-15a-5p
- hsa-miR-6766-5p
- hsa-miR-185-5p
- hsa-miR-6728-3p
- hsa-miR-4254
- hsa-miR-6809-3p
